Organism: Aspergillus nidulans FGSC A4
Source: Gene Ontology annotations
Aspect: cellular component
Evidence codes: IEA electronic annotation

Genes annotated directly (1):
- pmt1: part of, IEA

GO term: dolichyl-phosphate-mannose-protein mannosyltransferase complex
A complex that possesses dolichyl-phosphate-mannose-protein mannosyltransferase activity; usually includes members of the PMT1 and PMT2 protein subfamilies.
Identifier: GO:0031502
Synonyms: protein O-mannosyltransferase complex
Parent terms: is a mannosyltransferase complex; is a membrane protein complex; is a endoplasmic reticulum protein-containing complex; part of endoplasmic reticulum membrane
